Gene set: regulation of cytokine secretion
Species: Homo sapiens
Database: Harmonizome dataset GO Biological Process Annotations 2015
Description: Any process that modulates the frequency, rate or extent of the regulated release of cytokines from a cell. (Gene Ontology, GO_0050707)
Link: http://amigo.geneontology.org/amigo/term/GO:0050707
Set type: biological process

Genes (115):
- ABL1 (ABL proto-oncogene 1, non-receptor tyrosine kinase)
- ABL2 (ABL proto-oncogene 2, non-receptor tyrosine kinase)
- AGTR2 (angiotensin II receptor type 2)
- AIM2 (absent in melanoma 2)
- ALOX15B (arachidonate 15-lipoxygenase type B)
- ANGPT1 (angiopoietin 1)
- ANXA1 (annexin A1)
- ANXA4 (annexin A4)
- APOA1 (apolipoprotein A1)
- APOA2 (apolipoprotein A2)
- ATG5 (autophagy related 5)
- BANK1 (B cell scaffold protein with ankyrin repeats 1)
- BTN2A2 (butyrophilin subfamily 2 member A2)
- C1QTNF3 (C1q and TNF related 3)
- C5 (complement C5)
- C5AR2 (complement C5a receptor 2)
- CADM1 (cell adhesion molecule 1)
- CARD8 (caspase recruitment domain family member 8)
- CARMIL2 (capping protein regulator and myosin 1 linker 2)
- CASP1 (caspase 1)
- CASP5 (caspase 5)
- CCL19 (C-C motif chemokine ligand 19)
- CCL3 (C-C motif chemokine ligand 3)
- CCR7 (C-C motif chemokine receptor 7)
- CD14 (CD14 molecule)
- CD2 (CD2 molecule)
- CD274 (CD274 molecule)
- CD276 (CD276 molecule)
- CD34 (CD34 molecule)
- CD58 (CD58 molecule)
- CHIA (chitinase acidic)
- CIDEA (cell death inducing DFFA like effector a)
- CLEC4E (C-type lectin domain family 4 member E)
- CLEC5A (C-type lectin domain containing 5A)
- CLEC6A (C-type lectin domain containing 6A)
- CLEC9A (C-type lectin domain containing 9A)
- CRP (C-reactive protein)
- CRTAM (cytotoxic and regulatory T cell molecule)
- CSF1R (colony stimulating factor 1 receptor)
- DRD2 (dopamine receptor D2)
- F2R (coagulation factor II thrombin receptor)
- F2RL1 (F2R like trypsin receptor 1)
- FCN1 (ficolin 1)
- FFAR2 (free fatty acid receptor 2)
- FFAR4 (free fatty acid receptor 4)
- FGR (FGR proto-oncogene, Src family tyrosine kinase)
- FOXP1 (forkhead box P1)
- FOXP3 (forkhead box P3)
- GAS6 (growth arrest specific 6)
- GATA3 (GATA binding protein 3)
- GLMN (glomulin)
- GPAM (glycerol-3-phosphate acyltransferase, mitochondrial)
- HTR2B (5-hydroxytryptamine receptor 2B)
- HYAL2 (hyaluronidase 2)
- IFNA2 (interferon alpha 2)
- IFNAR1 (interferon alpha and beta receptor subunit 1)
- IFNG (interferon gamma)
- IL10 (interleukin 10)
- IL1A (interleukin 1 alpha)
- IL26 (interleukin 26)
- IL33 (interleukin 33)
- IL33R (interleukin 33 receptor)
- IL36RN (interleukin 36 receptor antagonist)
- IL4R (interleukin 4 receptor)
- IL6 (interleukin 6)
- INS (insulin)
- IRF3 (interferon regulatory factor 3)
- LGR4 (leucine rich repeat containing G protein-coupled receptor 4)
- LILRB1 (leukocyte immunoglobulin like receptor B1)
- LRRC32 (leucine rich repeat containing 32)
- LYN (LYN proto-oncogene, Src family tyrosine kinase)
- MIF (macrophage migration inhibitory factor)
- NLRP1 (NLR family pyrin domain containing 1)
- NLRP10 (NLR family pyrin domain containing 10)
- NLRP12 (NLR family pyrin domain containing 12)
- NLRP2 (NLR family pyrin domain containing 2)
- NLRP3 (NLR family pyrin domain containing 3)
- NOD2 (nucleotide binding oligomerization domain containing 2)
- P2RX7 (purinergic receptor P2X 7)
- PAEP (progestagen associated endometrial protein)
- PANX1 (pannexin 1)
- PRKCZ (protein kinase C zeta)
- PTGER4 (prostaglandin E receptor 4)
- PYCARD (PYD and CARD domain containing)
- PYDC1 (pyrin domain containing 1)
- RABGEF1 (RAB guanine nucleotide exchange factor 1)
- RGCC (regulator of cell cycle)
- SAA1 (serum amyloid A1)
- SCAMP5 (secretory carrier membrane protein 5)
- SRC (SRC proto-oncogene, non-receptor tyrosine kinase)
- SRGN (serglycin)
- SSC5D (scavenger receptor cysteine rich family member with 5 domains)
- SYK (spleen associated tyrosine kinase)
- TEK (TEK receptor tyrosine kinase)
- TLR1 (toll like receptor 1)
- TLR10 (toll like receptor 10)
- TLR2 (toll like receptor 2)
- TLR4 (toll like receptor 4)
- TLR5 (toll like receptor 5)
- TLR6 (toll like receptor 6)
- TLR8 (toll like receptor 8)
- TLR9 (toll like receptor 9)
- TNF (tumor necrosis factor)
- TNFRSF14 (TNF receptor superfamily member 14)
- TNFRSF21 (TNF receptor superfamily member 21)
- TNFRSF4 (TNF receptor superfamily member 4)
- TNFRSF9 (TNF receptor superfamily member 9)
- TNFSF15 (TNF superfamily member 15)
- TNFSF4 (TNF superfamily member 4)
- TRIM16 (tripartite motif containing 16)
- TRIM27 (tripartite motif containing 27)
- TWIST1 (twist family bHLH transcription factor 1)
- VTCN1 (V-set domain containing T cell activation inhibitor 1)
- WNT5A (Wnt family member 5A)
- XBP1 (X-box binding protein 1)
